Set: Frontotemporal Dementia With Motor Neuron Disease
Species: Homo sapiens
Database: Harmonizome dataset DisGeNET Gene-Disease Associations
Link: https://www.disgenet.org/browser/0/1/0/C3888102
Set type: disease
Association: gene-disease associations curated from genetic association studies
Measurement: genetic association by data aggregation from genome-wide association and other genetic association studies

Genes (13):
C9orf72 CHCHD10 CHMP2B FUS IGFALS SIGMAR1 SNCA SOD1 SQSTM1 TARDBP TBK1 UBQLN2 VCP
